microRNA set: lactate transmembrane transport (GO:0035873)
Species: Mus musculus
Database: miEAA, GO Annotations indirect mature

microRNAs (11):
mmu-miR-30b-5p, mmu-miR-654-3p, mmu-miR-30d-5p, mmu-miR-433-3p, mmu-miR-30e-5p, mmu-miR-30a-5p, mmu-miR-3073a-3p, mmu-miR-30c-5p, mmu-miR-384-5p, mmu-miR-26a-5p, mmu-miR-9-5p
